Set: programmed necrotic cell death
Species: Homo sapiens
Database: Harmonizome dataset GO Biological Process Annotations 2023
Description: A necrotic cell death process that results from the activation of endogenous cellular processes, such as signaling involving death domain receptors or Toll-like receptors. (Gene Ontology, GO_0097300)
Link: http://amigo.geneontology.org/amigo/term/GO_0097300
Set type: biological process
Association: gene-biological process associations from curated gene annotations
Measurement: association by literature curation

Genes (12):
PGAM5, IPMK, RIPK1, ALKBH7, MLKL, RIPK3, FASLG, TRPM7, ITPK1, CYLD, PPIF, DNM1L
